PARP10-IN-3
Homo sapiens, Probes & Drugs

Targets (6):
- PARP10 (poly(ADP-ribose) polymerase family member 10): biochemical pActivity 6.3
- PARP14 (poly(ADP-ribose) polymerase family member 14): biochemical pActivity 4.39
- PARP15 (poly(ADP-ribose) polymerase family member 15): biochemical pActivity 5.77
- PARP2 (poly(ADP-ribose) polymerase 2): biochemical pActivity 5.77
- TNKS (tankyrase): biochemical pActivity 4.68
- TNKS2 (tankyrase 2): biochemical pActivity 5.19
